Gene list: Waisman Syndrome
Species: Homo sapiens
Database: Harmonizome dataset DisGeNET Gene-Disease Associations
Link: https://www.disgenet.org/browser/0/1/0/C0796195
Set type: disease
Association: gene-disease associations curated from genetic association studies
Measurement: genetic association by data aggregation from genome-wide association and other genetic association studies

Genes (9):
XAF1 IVNS1ABP KRT7 RAB39B KRT13 MAPK8 PTPN11 PHGDH KRT4
